HOXC11 (homeobox C11)
Homo sapiens, ChEA3 tissue library, all tissues

Content: genes co-expressed with the factor in samples of this tissue

Co-expressed genes (300):
HOXC13, HOXC10, HOXD11, ZNF703, HOXC12, XBP1, HOXC4, FAM90A17, TFAP2A, RP11-598D12.4, GATA3, ESR1, HOXD10, ALDH3B2, FOXC1, GREP1, SPDEF, HAUS6P2, SIX1, ZBTB42, FOXA1, ESRP2, FKBP4, RP11-613E4.5, TRPS1,
CDKN2A, AKT1, AC005229.7, STC2, BNIP3P16, KRT17P1, CREB3L4, IRX5, P2RX2, HOXD13, TBX2, HOXD9, HOXA11, HOXD1, GNPNAT1, ANKRD52, HOXC6, CENPB, CDT1, EPN3, IRAK1, SAMD11, TAC4, ZNF768, RP1-130L23.1,
STARD10, FAM90A25P, SMARCD2, PPIC, PRDM6, HDGF, CORO1B, CLPTM1L, MAZ, EIF4G1, TRIP13, TRIM37, CCDC63, KRT8, NAA10, FOXM1, SAPCD2, NHERF2, SLC2A4RG, RHOXF1P3, PLBD2, GRHL2, PRC1, PAQR4, ZNF503,
PPP4C, SP9, MNX1, SLC25A10, PKMYT1, HMG20B, PRLR, SIX4, MRPS34, RHOV, PACSIN3, FIBCD1, AKT1S1, ASS1, PIP, PRRG2, NR2F2, SLC1A5, RNF40, E2F1, CANT1, HSPB1, PGP, SLC9A2, ADAM15,
PIP5K1A, KRT18, RRS1, PITX1, HOXA10, MYL12B, GABRR2, RP11-12A20.7, RP11-618P13.1, CMIP, LINC02693, GJD3, IRF2BP1, H2AX, BRD2, PTPA, BCAS3, MSX2, S100A16, GIPC1, CYB561, EIF3B, MEOX2, RHOB, ERGIC1,
LRRC59, PNMA5, IGSF3, UBE2S, MEPCE, AC009336.19, LRFN4, GLP2R, MARCHF3, AC099535.4, EMP2, ZMYND19, RARG, SLC7A5, IRX3, NOP14, NME2, DDX54, MYBL2, ACTG1P14, SMAD6, RPS2P5, PPP1R14B, PLEKHH3, NUP98,
SSR4P1, ZNF598, KASH5, PLK2, LY6K, NPY4R, RAB1B, RP6-24A23.6, LURAP1L, HNRNPUL1, HDLBP, OSR2, MYO1C, TMEM132A, PRCC, LRATD2, JPT2, VANGL1, DUS1L, SCYL3, APH1A, SENP3, TAOK2, NSUN2, JAG2,
AL356289.1, TEDC1, RP1-224A6.8, TONSL, FASTK, IQGAP3, SACK1H, GFRAL, TRAF7, CERS2, PGPEP1L, CPS1, GALNT6, PIEZO1, CCDC85C, HID1, CITED2, CBX4, ABCC5, ADRA2C, MYOF, TRIM65, RBBP7, NHSL3, RP11-87C12.2,
SF3B3, CCT5, TSSK5P, ZFTRAF1, CNOT12, SLC39A7, WDR5, CDK16, CDH1, ADCY6, ZNF217, FAM180B, CDC50B, GSTM3, INPPL1, ALYREF, RP3-393P12.1, KAZALD1, PHLDA3, JMJD8, HOXC9, ARF3, RAD23B, NPY4R2, SPATA2P1,
SSH3, U2AF2, HOXA13, CDC42BPG, STUB1, PGAM5, AXIN1, IARS2, DAG1, TBX3, CPT1A, POLE, CSNK1E, XPOT, PSMD6, CLDN4, PRELID1, PPM1D, TNFRSF12A, PES1, IQANK1, PRPF19, BLTP2, PPIA, CTD-2313D3.1,
CSDE1, HOXB6, PTMS, DDX23, SLC27A4, CDKN2C, DVL3, RNF187, GSE1, EEF2, WDR46, CDC42EP1, RHBDF1, PPP1R3D, HR, MYO19, RPS8, CRTAP, IPO4, TBC1D9B, BCOR, ANKLE2, MBD3, CLUH, RHOD,
UBE2M, RAB26, TMEM184A, ZNF282, CCT3, BRIP1, KRT19, TRAP1, GABRB2, TMEM250, SHCBP1L, SPR, PCDHGB1, ERBB3, IER5L, ANXA9, TFAP2C, INCENP, SMC1A, SETD1A, DKK1, TMEM139, KREMEN2, PODNL1, CUEDC1
